# SLC26A6

Organism: Homo sapiens
Source: Enrichr library BioPlex 2017
Set type: proteins that physically interact with the named protein or belong to its complex
Resource: http://bioplex.hms.harvard.edu/

Genes (16):
SLC15A1, FAF2, LRP1, SLC9D1, LGALS9C, VAC14, ENPP6, ATP2B2, PPP6R2, CD79A, NT5E, TNFSF8, IRGC, P2RX2, PDCD1, PMEL
